Yu-Kury neurodevelopmental syndrome
Danio rerio, Alliance of Genome Resources disease annotations

An autosomal dominant intellectual developmental disorder characterized by developmental delay, speech delay, motor delay, and intellectual disability that has material basis in heterozygous mutation in the PSMC5 gene on chromosome 12q23.

Identifier: DOID:0070695
Parent terms: is a autosomal dominant intellectual developmental disorder
Evidence codes: IEA electronic annotation

Associated genes (1):
- psmc5 (proteasome 26S subunit, ATPase 5): implicated via orthology, IEA based on PSMC5 (Hsa)
